Set: short hallux
Species: Homo sapiens
Database: Harmonizome dataset HPO Gene-Disease Associations
Description: Underdevelopment (hypoplasia) of the big toe. (Human Phenotype Ontology, HP_0010109)
Link: http://compbio.charite.de/hpoweb/showterm?id=HP:0010109
Set type: phenotype
Association: gene-phenotype associations by mapping disease genes to disease phenotypes
Measurement: association by data aggregation

Genes (15):
ABCC9 ACVR1 BMP2 BMPR1B FGFR1 FGFR2 FLNA GDF5 GJA1 HOXA13 IHH KCNJ8 MGP NOG SALL4
